T-900607
Homo sapiens, Probes & Drugs

Targets (15):
- TUBA1A (tubulin alpha 1a): disrupting agent; drug target
- TUBA1B (tubulin alpha 1b): disrupting agent; drug target
- TUBA1C (tubulin alpha 1c): disrupting agent; drug target
- TUBA3C (tubulin alpha 3c): disrupting agent; drug target
- TUBA3E (tubulin alpha 3e): disrupting agent; drug target
- TUBA4A (tubulin alpha 4a): disrupting agent; drug target
- TUBB (tubulin beta class I): disrupting agent; drug target
- TUBB1 (tubulin beta 1 class VI): disrupting agent; drug target
- TUBB2A (tubulin beta 2A class IIa): disrupting agent; drug target
- TUBB2B (tubulin beta 2B class IIb): disrupting agent; drug target
- TUBB3 (tubulin beta 3 class III): disrupting agent; drug target
- TUBB4A (tubulin beta 4A class IVa): disrupting agent; drug target
- TUBB4B (tubulin beta 4B class IVb): disrupting agent; drug target
- TUBB6 (tubulin beta 6 class V): disrupting agent; drug target
- TUBB8 (tubulin beta 8 class VIII): disrupting agent; drug target
